Organism: Homo sapiens
Source: Harmonizome dataset HMDB Metabolites of Enzymes
Set type: metabolite
Association: protein-metabolite associations by manual literature curation
Measurement: association by literature curation

Genes (34):
- LIPE (lipase E, hormone sensitive type)
- MOGAT3 (monoacylglycerol O-acyltransferase 3)
- DGAT2 (diacylglycerol O-acyltransferase 2)
- APOA1 (apolipoprotein A1)
- PNLIP (pancreatic lipase)
- MOGAT2 (monoacylglycerol O-acyltransferase 2)
- MOGAT1 (monoacylglycerol O-acyltransferase 1)
- CD36 (CD36 molecule (CD36 blood group))
- APOC3 (apolipoprotein C3)
- CPT2 (carnitine palmitoyltransferase 2)
- LIPA (lipase A, lysosomal acid type)
- CPT1B (carnitine palmitoyltransferase 1B)
- CES1 (carboxylesterase 1)
- APOA4 (apolipoprotein A4)
- PNPLA3 (patatin like domain 3, 1-acylglycerol-3-phosphate O-acyltransferase)
- CPT1A (carnitine palmitoyltransferase 1A)
- CEL (carboxyl ester lipase)
- PNPLA4 (patatin like domain 4, phospholipase and triacylglycerol lipase)
- MGLL (monoglyceride lipase)
- DGAT1 (diacylglycerol O-acyltransferase 1)
- APOB (apolipoprotein B)
- CETP (cholesteryl ester transfer protein)
- LIPG (lipase G, endothelial type)
- LIPF (lipase F, gastric type)
- PLB1 (phospholipase B1)
- APOE (apolipoprotein E)
- SLC27A1 (solute carrier family 27 member 1)
- LPL (lipoprotein lipase)
- MTTP (microsomal triglyceride transfer protein)
- PNLIPRP2 (pancreatic lipase related protein 2 (gene/pseudogene))
- P4HB (prolyl 4-hydroxylase subunit beta)
- LIPC (lipase C, hepatic type)
- PNLIPRP1 (pancreatic lipase related protein 1)
- APOA5 (apolipoprotein A5)

Gene list: TG(15:0/22:1(13Z)/22:5(4Z,7Z,10Z,13Z,16Z))
Link: http://www.hmdb.ca/metabolites/HMDB43358
